Organism: Homo sapiens
Source: DisGeNET, all sources
Class: Disease or Syndrome

Score below 0.1, mostly text-mined (39):
BDNF, SLC6A4, TNF, CRP, HTR2A, IGF1, IL1B, NTRK2, STIN2-VNTR, ACAT1, CES1, GDNF, GJA1, HTR2C, IL4, IL6, CXCL8, IL10, KCNK2, KDR, MAOA, MMP9, NGF, NGFR, PGF,
PIK3C2B, S100A10, SLC1A2, SOAT1, TYMS, VEGFA, ENDOU, GDF15, PYCARD, NEUROG3, EXOSC6, HTR3D, MIR140, MIR363

Disease: Post stroke depression
UMLS: C2938940
